Drugs and their targets in the Therapeutic Target Database (DSigDB)
Organism: Homo sapiens

MK 912: antagonist of ADRA2C
CHEMBL74544: inhibitor of ADRA2C, ADRA2A
Chloroethylclonidine: agonist of ADRA2C, ADRA2A
CHEMBL74449: inhibitor of ADRA2C, ADRA2A
YOHIMBINE HYDROCHLORIDE: inhibitor of ADRA2C, ADRA2A
practolol: antagonist of ADRB1; drug s of ADRB1
sotalol: antagonist of ADRB1; drug s of ADRB1
BISOPROLOL: antagonist of ADRB1; drug s of ADRB1
dobutamine: agonist of ADRB1; drug s of ADRB1
ESMOLOL: antagonist of ADRB1; drug s of ADRB1
Levobetaxolol: antagonist of ADRB1; drug s of ADRB1
atenolol: antagonist of ADRB1; drug s of ADRB1
oxprenolol: antagonist of ADRB1; drug s of ADRB1
anisodamine: drug s of ADRB1
AGN-PC-00CQQ4: drug s of ADRB1
norepinephrine: agonist of ADRB1
metoprolol: antagonist of ADRB1; drug s of ADRB1
Cgp 20712: antagonist of ADRB1
betaxolol: antagonist of ADRB1; drug s of ADRB1
acebutolol: antagonist of ADRB1; drug s of ADRB1
CGP 20712A methanesulfonate: antagonist of ADRB1
alprenolol: antagonist of ADRB1; drug s of ADRB1
Nebivolol: antagonist of ADRB1; drug s of ADRB1
CHEMBL229476: inhibitor of ADRB1, ADRB2
CHEMBL12998: inhibitor of ADRB1, ADRB2
Dichloroisoproterenol: inhibitor of ADRB1, ADRB2
CHEMBL388570: inhibitor of ADRB1, ADRB2
isoproterenol: drug s of FN1; agonist of ADRB1, ADRB2
Tbhpbo: inhibitor of ADRB1, ADRB2
CHEMBL111201: inhibitor of ADRB1, ADRB2
8-Hydroxy-5-((R)-1-hydroxy-2-(((R)-1-(4-methoxyphenyl)propan-2-yl)amino)ethyl)quinolin-2(1H)-one: agonist of ADRB2; drug s of ADRB2
AC1L9NSS: agonist of ADRB2; drug s of ADRB2
GNF-PF-1694: inhibitor of ADRB2
Arformoterol: agonist of ADRB2; drug s of ADRB2
(S,R)-(+)-fenoterol: inhibitor of ADRB2
fumagillin: ligand of METAP2; agonist of ADRB2; drug s of ADRB2
Milveterol: agonist of ADRB2; drug s of ADRB2
Dexbudesonide: drug s of ADRB2
Dpi 201-106: inhibitor of ADRB2
ICI118551: antagonist of ADRB2
